Organism: Homo sapiens
Source: Harmonizome dataset CCLE Cell Line Gene Expression Profiles
Set type: cell line
Association: gene-cell line associations by differential expression of gene across cell lines
Measurement: gene expression by microarray

High expression (734):
KLK12, GRIK3, BMP8A, KRTAP1-3, RBM23, ZFHX2, ZUP1, NGDN, LIFR-AS1, BCL2L2, RWDD1, KPNA5, TSPYL1, NPTX1, C1orf87, C14orf119, HECTD4, TSPYL4, PRMT5-AS1, FAM13A, HSBP1, TMEM59, MACF1, KCNK9, GPR6,
CERS4, ATP6V0B, MRTFB, ATG4D, UNC13B, PANX2, RAB3B, PPP1R3E, BTF3L4, CNKSR3, EFCAB7, MNAT1, OVOL2, SCMH1, PRMT5, KCNQ3, RYR2, RIMKLA, ST18, SFTPB, CHAD, SPAG11B, PCDHB4, SCN2A, PLIN5,
MS4A8, CLNK, ADARB2-AS1, SCGN, SPTSSA, RALGAPA1, TCEANC2, RRAGC, OSCP1, NFIA, FAM228A, FAAH2, AKR1A1, HECTD1, UCP3, CCR8, AK9, JHY, SELENOW, LOC149373, MRPS15, CHIA, CBFA2T2, ADAMTSL2, CRYGB,
LRRC42, CHD6, EFR3B, CTPS1, C1orf50, EPM2AIP1, USP27X, REM2, IRX2, ZNF3, SHISA8, CENPW, HINT3, ERICH5, NFYC, FRMPD3, TSPAN11, DMAP1, KCNH8, BRMS1L, STAB2, PRR19, SIX4, NDUFS5, MOV10L1,
NSG2, SCN3A, HOXB5, STK33, CIROZ, RNF183, LOC643201, MYH6, ADGRF2P, DNALI1, GBA2, ATPAF1, ZYG11B, FBXO38, ESPL1, GRIK1, YRDC, SERGEF, HOXB2, FRMPD1, AKIRIN1, HOMEZ, RTL6, MTF1, KLK11,
MEAF6, HCFC2, ADARB2, RNF146, FAXDC2, HEATR5A, SPTB, KCNG3, KIF2C, SVBP, ANKRD6, KCNV2, SCGB2B2, PSMB5, ING1, RALYL, MS4A15, CNTNAP5, NR1D2, CRYBA1, ZNF684, INPP5J, CDCA8, NEMF, UNC5A,
DAPL1, LPIN1, ELP6, SMOC2, THAP4, OR10J1, ACTL10, LOC100507443, SCAMP1, PPIEL, STIL, GNL2, NUBPL, ASCL1, SACM1L, MAPK1IP1L, MED27, KDM1B, PPP2R3C, NELL1, BAALC, KRTAP17-1, KIF19, DYDC2, SEC11C,
RNF11, ARHGEF38, SZT2, ZFP69B, RNF34, KRTAP13-1, SPPL2B, TMEM80, CLEC4C, LOC100506098, VPS37C, ARHGAP5, OR2K2, KLHL27, CHST1, SRP54, DDC, USP1, RSPH4A, H2AZ2, DYNLT1, DRD3, IFNAR1, PLIN4, REV3L,
RARS2, RGS17, KDM4A, SIX6, LOC145837, ADGRB3, CDH26, LOC729296, DLL1, PPIE, AKAP6, ERI3, SPATA6, CNTNAP2, HSD17B6, UTP11, LOC100507353, GADD45G, GCNT1, STXBP5L, HTR4, ZNF852, C14orf93, CCSER2, SLC36A4,
TMEM61, ZMPSTE24, SYT7, CCNE2, EXO5, DOCK3, GUCY1B2, FGD5-AS1, ARL15, LINC00593, SLC22A23, CA10, CHRNA9, SFTPA2, PIK3R3, SESTD1, ZNF250, MAU2, FIGLA, GNA14, CSN1S1, LHX2, ZFP69, ILDR1, SIX1,
KCNH7, SOCS4, KLRC3, PLXNA2, IFNA1, PXYLP1, LOC100507537, MBOAT1, FBLN7, NT5C1B, OR2B2, PRORP, ADCYAP1, MARCHF11, TPH1, CADM2, CFAP95, KLHL41, RANBP2, H1-1, ITPRID1, GCH1, CA8, LOC401176, ZNF30,
WNK2, SLC4A11, FBXO33, CDKN2D, FBXW4P1, FOXJ3, DPH2, AACS, ZNF112, TMC2, CFAP91, ZZZ3, MYLIP, INPP5B, ABHD5, CDK5RAP1, CKMT2, HOXB4, CCDC178, OR51E2, PCSK1, MGAT4A, PAM, PDE6A, AIRIM,
TRIT1, CDKN2B-AS1, SCIN, ABLIM2, PDSS2, LOC100505920, ELOVL2, STX19, CSNK1A1P1, FAAH, POU5F2, CRHR1, HIF3A, STK32A, KBTBD2, PDE11A, EIF2B3, PROM1, FSIP2, ALG6, GLRA3, ZBTB20, RANBP3, HOXD8, NKAIN2,
CALCA, SF3A3, VPS26C, DEXI, GPC5, PSMA6, CEP41, ZNF740, SYT13, TPD52, DDX11, NAV2, EMSY, TMEM181, POPDC1-AS1, RMST, ZNF10, TFCP2L1, MANEAL, KCND2, TM7SF2, HAUS4, MYCL, EAPP, BSPRY,
CAMK2B, ATXN7L3B, FAF1, FAM9A, ACKR5, FXYD6, PRUNE2, ABCG8, SGSM1, RIPK1, PDE8B, MLXIP, LOC283194, WSB2, RLF, NCKIPSD, SLC6A17, HDAC2, ZNF626, RRM1, MRPL52, TMEM207, CCDC17, JAKMIP1, TSHZ2,
SYT1, SCNN1A, CDKN2C, BPHL, HFM1, RIPPLY3, TRAV8-3, FAM174A, LCN15, HP, RIMS2, LOC151121, RNF186, CEACAM7, CRISP3, ITGB3BP, FRAS1, SPMIP10, PRMT8, TRIM9, NRN1, SETMAR, OXA1L, NEB, ATG2A,
JAKMIP2, BRD8, ADCY5, LZTFL1, ZNF77, CDON, CAP1, ZBTB7C, MIR646HG, ITFG2, SRPK3, SIRT5, RFC1, RAB9BP1, FSCB, CDH18, FAM3B, FBXL4, CALHM6, NASP, TMEM132D, ARHGEF7, LRG1, ERO1B, DIRAS2,
COA7, RNF133, SYT4, KRT40, SAYSD1, ADGB, MCUR1, CCDC30, TMEM74, TSPAN12, ENPP4, ZNF233, OPRK1, RGS12, HTR1A, PHYHD1, FGF9, ELF3, SNCAIP, SLC35B3, CDK5RAP2, MMP26, FITM1, NKX2-1, ARGLU1-DT,
DBH, CADPS2, SYT17, KLHL24, AGTR2, CDC50B, NAAA, EMC10, MRPS25, RAPSN, KCNB2, AVIL, NPPA, SLC25A45, GRM3, DCAF16, PCAT4, PLEKHH2, MAK, GLP1R, AP5M1, KRTAP4-7, JAM3, LOC253573, TEX55,
KRTAP4-6, GOLM1, HEY2, TM2D1, LOC388780, CTRC, TNNC2, ANK2, ZNF691, C1orf122, BAALC-AS2, ZSWIM5, ANKRD18A, PELI2, SLC29A4, TAS2R13, LOC100505711, RNF148, NAA40, EPB41L5, FLJ39080, EPHX3, CLIC6, HS3ST6, EFCAB6,
MTSS1, DOP1A, RAB11FIP3, PLEKHJ1, MGC27382, NOL4, TMCO5A, MPC1, TRAK1, KRTAP4-3, SAFB2, KCNK17, TMEM260, SPIC, USP2, CCSER1, DEUP1, SIMC1, CECR2, NARS2, LOC643355, LINC02880, PCDHA3, GAD2, ODF2L,
TBC1D8, TBXT, TRMT5, CREBL2, TEX38, ZNF576, SYTL3, FBXO9, MBIP, KIAA0586, RPL27A, HOXB6, USP30, TGFBRAP1, KBTBD12, FOXE3, FZR1, MTRFR, DPH7, RRAGD, SLC6A5, LRRC7, ECHDC2, MORC1, DEDD2,
C11orf58, ACTR10, HS3ST1, ELAVL4, TRIM54, PROX1-AS1, RSRC2, ST3GAL3, IGSF21, PBX3, MYO16, ADRB3, SPX, ABCD3, DRC1, UBE2QL1, ITGA9, SLCO4C1, EEF1E1, DHX30, BMP8B, C4orf33, RAD54L, HES6, SLC12A7,
MTCH1, LOC100506827, SNRNP35, DISP3, RASEF, SSX2IP, ATF7IP, KRT85, FAM111B, FYB2, NALF1, UMOD, DIP2B, ATPSCKMT, DACT2, LILRA1, ZSCAN16, CA4, MICAL2, KCNH6, CACNA1A, RIOK1, SLC6A20, NOD1, LOC100130700,
CPT2, DYNC1LI1, CEACAM5, MUTYH, ITGAD, LOC728613, MBLAC1, PP12719, SMPD3, OR2H1, ZNF445, ID4, SPHKAP, CLASRP, USP24, MARCHF3, AMELY, P2RY14, UGT3A1, SAXO5, TECRL, ATG4C, KANSL1L, RXYLT1, ZNF35,
ENTPD3, MYO3A, SCRIB, PCDHB16, CYB5R1, PIN1P1, LRRC8B, ZNF252P-AS1, C3orf49, LFNG, LINC00310, CA6, RET, ZBED5, SETD4, RPS6KA3, LRBA, LINGO2, ACE, CYP8B1, CLDN5, CCDC40, ETS2, ZSCAN31, KIF1A,
SLC37A4, RNF182, ZNF559, KLK14, SNIP1, RNF220, MFSD2A, SLC35D3, NANOS2, TAGLN3, GRAMD1C, EPHA7, HOOK1, OR51E1, GMNN, NRXN1, TCERG1L, TBC1D15, ZNF223, ZNF285, POU4F1, DMRT3, PPT1, BRD7P3, UBE2W,
RUNX1T1, KMT2C, STUM, PMCHL2, EPCIP-AS1, LAMTOR3, PAFAH1B3, PAIP2, PRKCH, NCOA7, DUSP22, STYK1, NODAL, NPC1L1, PPARA, EXTL3, IL17F, KCNQ1, PDZRN4, SOX2, DNAAF6, DHRS7, C20orf203, ADAM28, SMPD2,
PAXBP1-AS1, RNPC3, PCLO, TRIM23, SMCO4, NR0B2, TXNDC16, MUCL1, ZNF253, ING3, CDH9, CIDEB, TATDN2, PEX5L, PI4KA, RIC8B, SPTY2D1, HEPACAM2, PPCS, FIG4, PTPRN2, ZBED3, ATP6V1H, RBSN, EPB41L4B,
A4GNT, SLC25A42, CGA, KSR2, LOC100505985, SATB1, GRIP1, PPP3CA, FAM163A

Low expression (288):
WRAP73, PGM2, TBC1D2B, LRRC47, C1orf174, TPRG1L, BUB3, TMEM120A, RAB10, SPMAP1, GMIP, SLC25A37, FAHD2A, PRDX6, NUDT2, HMG20A, FAM209B, ADPGK, CEP104, GP1BA, RPL23AP32, GTF2E2, TESPA1, SPG21, ABL2,
REST, SEC23A, IDO1, PITPNM1, PDZD8, ABCC4, CRYZ, FAM194C, TRAF3, XPNPEP1, FRG1, PELP1, S100A16, UBQLN3, JRKL, RPS27L, FLJ16779, LINC02912, MED6, RILPL2, PRKCE, ZNF217, SUCNR1, UCP1, RPL4,
SRI, PIGA, DECR1, TMEM170A, DUSP7, EEF1AKMT2, COMMD6, ETV3, NAB2, CNN2, ACTR3, NOP10, RAD51B, TYW3, STYXL1, RGS19, DDX20, BLOC1S3, MTR, MTFMT, KRTAP10-11, DYRK4, CDIN1, PNLIPRP3, CCDC82,
CINP, ABHD4, POFUT3, GLUD1, GABBR1, DUSP14, OGFOD1, RABEPK, PODNL1, RSU1, MAGEB3, MAPKBP1, PROK1, BNIP2, TRIM65, ZBTB2, NIP7, THG1L, FDXR, AMELX, TRAM2, TMEM64, KLHL20, ALDH18A1, TPT1,
FEZ2, UBE2O, VPS33B, UFM1, ADH5, DCAF4, RIPK2, SMNDC1, BLOC1S2, FANCE, IDS, SEPTIN4, IL27RA, PCNX1, CSNK2A2, VSIG10L, SLC7A5, SLC20A2, BMP4, MORF4L1, P4HA1, IL12A, FAM20B, UGDH, SLC45A3,
LOC100505870, SLC12A2, TGFB1, SIAE, CTDP1, PFN1, RELL1, MAK16, DCPH1, PAX1, STX7, CPSF2, KCNA10, DFFB, LACTB, FLNA, XAF1, KPNA4, CSTF2T, MTA1, EFNB1, SNAP23, RNF145, CPOX, MAPKAPK2,
ZNF410, PRB4, BCAS4, RGS10, SEC23IP, GALNS, RWDD2B, MCUB, BTBD1, VMO1, RAP2C, ZNF593, ZC3H14, RSL24D1, FUOM, IFIT5, SLC25A1, SAR1A, LRRC23, VWA8, MTHFD1L, TRDMT1, PPIL4, CSK, ARMC12,
GATA3, PRCP, SYNPO2L, SKAP2, SLC39A10, RAB8B, JOSD2, CD99, TMEM218, ATP4B, MRPL19, PGLYRP2, FHIP2B, NPHP3, TMSB10, LOC100507507, YWHAG, FCF1, METTL13, PDE2A, LOC100506374, NEDD4, LONRF1, NUMB, ENDOD1,
MIR1-1HG, WDR81, IL4R, HK2, GGH, TRIM11, OSGIN2, SCRN2, CD19, LOC100505498, GHITM, DAO, AKR1B1, FTL, SMR3A, MOCS3, RBM34, NPC2, C18orf54, HIF1AN, YBX3, LSM1, C8orf58, MRGBP, MYC,
TOP1MT, FGG, NRBF2, TMOD3, CYB5B, SS18, NRAS, TM2D2, RPS6, EXOSC1, ASMTL, AMFR, TMEM256, GFAP, ALKBH8, PRG2, EPB41L2, KCTD18, FOSL2, RARRES2, FRA10AC1, CHSY1, ZNF839, MRPL46, EFNA4,
RAP2B, DESI2, ZDHHC7, OR2L2, RPL37A, KDM4D, NFKBIB, GORAB, RASGRP1, EIF3A, CHURC1, OPN3, AIRE, OR10A4, PPP1R18, MTMR10, NOTCH1, S100A7A, HCG26, ANXA5, DST, CAPG, RBM12B-AS1, CLPX, DDX59,
KIF7, KRCC1, CC2D2A, SH3BGRL, PFDN4, FER, EIF2AK4, GLRX3, DTX2, USP46, WBP1L, BLVRB, NOB1

Set: NCIH2029
disease: carcinoma; small cell lung cancer (lung primary) (Cell Line Ontology, CLO_0008040)
